Organism: Homo sapiens
Source: MSigDB 2026.2.Hs, GO biological process

Members (35):
- ADAM8 (ADAM metallopeptidase domain 8)
- AKT1 (AKT serine/threonine kinase 1)
- ARG2 (arginase 2)
- BBC3 (BCL2 binding component 3)
- BMP4 (bone morphogenetic protein 4)
- CCL5 (C-C motif chemokine ligand 5)
- CD274 (CD274 molecule)
- CLC (Charcot-Leyden crystal galectin)
- EBF4 (EBF transcription factor 4)
- FADD (Fas associated via death domain)
- FAS (Fas cell surface death receptor)
- FASLG (Fas ligand)
- GLI3 (GLI family zinc finger 3)
- IDO1 (indoleamine 2,3-dioxygenase 1)
- JAK3 (Janus kinase 3)
- LGALS16 (galectin 16)
- LGALS3 (galectin 3)
- LGALS9 (galectin 9)
- LGALS9B (galectin 9B)
- LGALS9C (galectin 9C)
- LMBR1L (limb development membrane protein 1 like)
- PERP (p53 apoptosis effector related to PMP22)
- PIP (prolactin induced protein)
- PRELID1 (PRELI domain containing 1)
- PRKCQ (protein kinase C theta)
- PRKD2 (protein kinase D2)
- PTCRA (pre T cell antigen receptor alpha)
- RIPK1 (receptor interacting serine/threonine kinase 1)
- RIPK3 (receptor interacting serine/threonine kinase 3)
- RORC (RAR related orphan receptor C)
- SIVA1 (SIVA1 apoptosis inducing factor)
- ST3GAL1 (ST3 beta-galactoside alpha-2,3-sialyltransferase 1)
- TP53 (tumor protein p53)
- TSC22D3 (TSC22 domain family member 3)
- ZC3H8 (zinc finger CCCH-type containing 8)

Gene list: GOBP_T_CELL_APOPTOTIC_PROCESS
T cell apoptotic process
Exact source: GO:0070231
